Disease: renal carcinoma
Species: Xenopus laevis
Database: Alliance of Genome Resources disease annotations
Description: A kidney cancer that derives from the lining of the proximal convoluted tubule (the very small tubes in the kidney that filter the blood and remove waste products).
Identifier: DOID:4451
Synonyms: carcinoma of kidney; kidney carcinoma
Parent terms: is a kidney cancer; is a carcinoma
Child terms with annotated genes: renal cell carcinoma (309)
Further genes annotated only to more specific terms: 309
Evidence codes: IEA electronic annotation

Associated genes (4):
- letmd1.L (LETM1 domain containing 1 L homeolog): marker via orthology, IEA based on LETMD1 (Hsa)
- letmd1.S (LETM1 domain containing 1 S homeolog): marker via orthology, IEA based on LETMD1 (Hsa)
- mcph1.L (microcephalin 1 L homeolog): marker via orthology, IEA based on MCPH1 (Hsa)
- mcph1.S (microcephalin 1 S homeolog): marker via orthology, IEA based on MCPH1 (Hsa)
